# increased brain manganese level

Organism: Mus musculus
Source: Mouse Genome Informatics, Mammalian Phenotype annotations of single-gene genotypes

a greater accumulation of manganese in brain tissue compared to controls

Genes whose perturbation gives this phenotype (1):
- Slc30a10 (solute carrier family 30, member 10): Slc30a10<tm1.1Sommu>/Slc30a10<tm1.1Sommu> PMID:28461334

Identifier: MP:0030595
Parent terms: is a increased manganese level; is a abnormal brain manganese level
